Organism: Rattus norvegicus
Source: Gene Ontology annotations
Aspect: molecular function
Evidence codes: IEA electronic annotation; ISO sequence orthology; ISS sequence or structural similarity

Genes annotated directly (1):
- Nudt18 (nudix hydrolase 18): enables, ISS; IEA; ISO

GO term: 8-hydroxy-dADP phosphatase activity
Catalysis of the reaction: 8-hydroxy-dADP + H2O = 8-hydroxy-dAMP + phosphate.
Identifier: GO:0044717
Parent terms: is a nucleoside diphosphate phosphatase activity
